nitric-oxide synthase binding
Homo sapiens, Harmonizome dataset GO Molecular Function Annotations 2025

Interacting selectively and non-covalently with the enzyme nitric-oxide synthase. (Gene Ontology, GO_0050998)

Link: http://amigo.geneontology.org/amigo/term/GO:0050998
Set type: molecular function
Association: gene-molecular function associations from curated gene annotations
Measurement: association by literature curation

Genes (7):
- ATP2B4 (ATPase plasma membrane Ca2+ transporting 4)
- CAV1 (caveolin 1)
- DMD (dystrophin)
- NOS1AP (nitric oxide synthase 1 adaptor protein)
- POTEF (POTE ankyrin domain family member F)
- SCN5A (sodium voltage-gated channel alpha subunit 5)
- SNTA1 (syntrophin alpha 1)
